Organism: Saccharomyces cerevisiae S288C
Source: Gene Ontology annotations
Aspect: biological process
Evidence codes: IBA biological aspect of ancestor; IDA direct assay; IEA electronic annotation; IGI genetic interaction; IMP mutant phenotype; IPI physical interaction; TAS traceable author statement

Genes annotated directly (53):
- GMC1 (putative oxidoreductase): involved in, IGI with SPO11 PMID:22194413; IMP PMID:22194413
- YVH1 (tyrosine protein phosphatase YVH1): involved in, IMP PMID:8896280
- RIM101 (alkaline-responsive transcriptional regulator RIM101): involved in, IMP PMID:8367297
- SLK19 (Slk19p): involved in, IMP PMID:10835382
- UME6 (DNA-binding transcriptional regulator UME6): involved in, IMP PMID:21123654; IMP PMID:8618927
- RIM15 (protein kinase RIM15): involved in, IMP PMID:9111339
- NPR3 (Npr3p): involved in, IMP PMID:18069899
- SPO19 (Spo19p): involved in, IGI with SPO1 PMID:17179081
- SPC98 (Spc98p): involved in, IBA
- WTM1 (transcriptional modulator): involved in, IGI with WTM2 PMID:9234739; IGI with UME1 PMID:9234739
- GAC1 (protein phosphatase regulator GAC1): involved in, IPI with GLC7 PMID:8754819
- BNS1 (Bns1p): involved in, IGI with SPO12 PMID:10564265
- RPD3 (histone deacetylase RPD3): involved in, IMP PMID:17158929
- MUM2 (Mum2p): involved in, IMP PMID:22685417
- CIK1 (Cik1p): involved in, IDA PMID:11729143; IMP PMID:11729143
- RAD50 (MRX complex DNA-binding subunit): involved in, IMP PMID:17349953
- KAR4 (Kar4p): involved in, IMP PMID:37603553; IMP PMID:8754797
- MEK1 (serine/threonine protein kinase MEK1): involved in, IMP PMID:1752435
- NDT80 (transcription factor NDT80): involved in, IMP PMID:8524222; IBA
- CDC4 (SCF ubiquitin ligase complex subunit CDC4): involved in, IMP PMID:328339
- XBP1 (Xbp1p): involved in, IMP PMID:10611226
- SLZ1 (Slz1p): involved in, IMP PMID:22685417
- GLC7 (type 1 serine/threonine-protein phosphatase catalytic subunit GLC7): involved in, IPI with GAC1 PMID:8754819
- TRS85 (Trs85p): involved in, IMP PMID:8619313
- VIR1 (Vir1p): involved in, IMP PMID:36930734; IEA
- STH1 (RSC chromatin remodeling complex ATPase subunit STH1): involved in, IMP PMID:10320476
- DDC1 (Ddc1p): involved in, IMP PMID:11825877; IEA
- SPO23 (Spo23p): involved in, IMP PMID:17179081; IPI with SPO1 PMID:17179081
- SIN3 (transcriptional regulator SIN3): involved in, IMP PMID:17158929
- KAR3 (Kar3p): involved in, IDA PMID:11729143; IMP PMID:11729143
- SPC97 (gamma-tubulin-complex subunit SPC97): involved in, IBA
- SSN8 (cyclin-dependent protein serine/threonine kinase regulator SSN8): involved in, IMP PMID:12455972
- HFM1 (DNA helicase): involved in, IDA PMID:11971962
- MCK1 (serine/threonine/tyrosine protein kinase MCK1): involved in, IMP PMID:2010083
- GMC2 (Gmc2p): involved in, IGI with SPO11 PMID:22194413; IMP PMID:22194413
- IDS2 (Ids2p): involved in, IMP PMID:7565676
- PDS5 (sister chromatid cohesion factor PDS5): involved in, IMP PMID:15819623
- DMC1 (recombinase DMC1): involved in, IMP PMID:1581960
- HAC1 (transcription factor HAC1): involved in, IDA PMID:15141165; IMP PMID:15141165
- CDC20 (ubiquitin-protein transferase activating protein CDC20): involved in, IDA PMID:17889668
- RFA1 (replication factor A subunit protein RFA1): involved in, IBA
- IME4 (mRNA (N6-adenosine)-methyltransferase): involved in, IMP PMID:12384598; IMP PMID:1545790; IMP PMID:22685417
- CAK1 (cyclin-dependent protein kinase-activating kinase CAK1): involved in, IMP PMID:11739722
- AMA1 (Ama1p): involved in, IMP PMID:11114178
- RIM4 (Rim4p): involved in, IMP PMID:11713679
- SPO21 (Spo21p): involved in, TAS PMID:11973299
- MRE11 (MRX complex nuclease subunit): involved in, IMP PMID:17396017
- SPO22 (Spo22p): involved in, IEA
- BFR1 (Bfr1p): involved in, IMP PMID:8913743
- TOR1 (phosphatidylinositol kinase-related protein kinase TOR1): involved in, IMP PMID:9096347
- RME1 (Rme1p): involved in, IMP PMID:8339935
- WTM2 (transcriptional modulator): involved in, IGI with WTM1 PMID:9234739; IGI with UME1 PMID:9234739
- TGS1 (RNA methyltransferase): involved in, IMP PMID:21398639

Further genes annotated to more specific terms (255):
MSH6, MLH1, ATG45, ECM11, MSC3, SLX4, SNC1, SWE1, RRT12, MCM21, MMS22, GPA2, YOR338W, PPH3, BMH2, LDB18, SPO12, PSY2, RAD6, QDR1, YNL034W, SLI15, MSC1, DIT2, SGO1,
VID28, AFT1, REC104, SPS4, HHT2, SHP1, VPS13, SPR28, OSW2, CDA1, YNL296W, MAM1, SPO74, TUB1, SEC2, MHF2, CDC15, KIP3, SSO2, REC107, MSH4, MSH2, MPS3, HHT1, YNL018C,
MSO1, SPR3, EMI2, SUR7, CLB5, CIN8, ZIP2, MHF1, MSH3, DTR1, BIR1, RTF1, MCM5, CSM3, LRS4, SOH1, MEI4, SPS18, BRE1, SNC2, QDR3, MSS4, SPS100, RIM21, SRS2,
TOP3, RAD10, PAP2, CDA2, DOT1, RED1, DBF4, ISC10, FKS3, NUD1, MSC6, CDC5, MSH5, NIP100, RFA3, MER1, POL1, CDC14, SCP160, LDO16, RMR1, PAU8, SPR6, MCM3, CLB6,
NDJ1, CDC28, SSO1, YLR269C, CHS5, MND1, GAS2, ZIP1, ESP1, MCM7, RRT8, DIT1, TOP2, RFA2, ATG26, PMD1, FKS1, GAS4, ARP1, RAD17, TEP1, MEI5, LOH1, YNL194C, RAS2,
MSC7, MPS2, SSP1, SWM1, SPO71, IRC19, ACT1, YPL205C, CRR1, DNA2, MLH2, SKI8, GIP1, YSW1, SPO75, LDS2, RAD55, DSN1, PSY4, PDS1, NBL1, RIM11, END3, RPS9A, RAD24,
DON1, SDH5, MUM3, ARP2, HOP2, GSC2, PFS1, XRS2, MCM6, TUB4, EXO1, SHE10, MUS81, PCH2, HRR25, IRC15, CSM2, SPO16, MMS4, SET1, BUD30, CDC55, REC102, MPS1, ADY4,
TUB3, NUF2, ADY3, MCM2, MAD3, MEC1, CWP1, SMK1, FUN30, SPO1, KRE28, YCS4, MND2, PMS1, CDC7, SAE2, CST9, JNM1, SMC3, YCG1, SSP2, SPS19, HED1, MPC54, SGS1,
REC114, MEC3, IRC18, RAD52, FMP45, GPB2, AQY1, SET2, SPS2, HOP1, SPS1, SEN1, RHO1, CSM1, BMH1, CLB1, SPO73, RAD57, RAD54, RAD51, LDS1, SPO77, MCM4, SPO11, SMA1,
MLH3, ERV14, OSW7, LGE1, SAE3, RDH54, SPO24, CSM4, SPS22, IML3, SPO14, REC8, SEC4, SPO20, FPR3, OSW1, IPL1, SHC1, RAD61, ARP10, SPR1, CLB3, IRC14, POL30, RIM9,
RAD1, CHS3, SEC14, SMA2, VPS54

GO term: meiotic cell cycle
Progression through the phases of the meiotic cell cycle, in which canonically a cell replicates to produce four offspring with half the chromosomal content of the progenitor cell via two nuclear divisions.
Identifier: GO:0051321
Parent terms: is a cell cycle; is a reproductive process; part of sexual reproduction
Child terms with annotated genes: sexual sporulation (124); meiotic cell cycle process (271)
